# 20460542-SuppTable1

Organism: Homo sapiens
Source: Harmonizome dataset GeneSigDB Published Gene Signatures
Set type: PubMedID
Association: gene-PubMedID associations by PubMedID of publication reporting gene signature
Measurement: association by data aggregation

Genes (690):
SYTL2, FOXP4, SNX4, RASAL1, MBNL1, MINPP1, MCAM, TARBP1, CTSL, ASTE1, HMGCS1, ADAMTS13, HIPK2, SOX8, PCSK9, LSG1, ATP1B1, SEC16A, PCED1B, IMPDH1, KLHDC9, LRP1, ZNF138, LGR4, ARC,
CLDN23, ARMCX3, WDR26, H3-3A, PACSIN1, DVL3, SCD, H3-3B, PCNP, VIL1, TMEM39A, GPRASP2, MLPH, DENND11, GNAZ, AREG, RAB11FIP4, SLC23A2, ZNF334, IDH2, PDIA5, ZDHHC23, GPC1, SNX10, CD44,
PRP4K, HELZ, TCF7L2, DIDO1, SLC39A5, FAM107B, SELENON, DPP4, TPRG1, ASCL2, CARNS1, FAM43B, RNF208, HMGCS2, RAB40A, MEGF9, RAB40B, CCDC24, BRWD1, PPFIBP2, LPP, SGSH, TCEAL9, NAA50, CHRD,
MCCC1, SIPA1L2, PSD3, TMC7, TP53INP1, COX17, THSD1, MFNG, NAV1, THBS3, CDCA7, INPP5F, COL9A3, NOS3, LPIN1, ATP11B, TTR, ST6GALNAC1, NUDT16, FAM90A1, MYADM, CACNB3, GSK3B, USF3, ARHGEF37,
GRB10, TCEA3, ZNF573, RIN2, PLIN5, TCEAL4, PROM1, GAS2L1, CNKSR3, LUC7L3, ANXA10, HOXA9, RAB1A, IL17RD, DMTN, PLXNA1, EPHX2, DLG5, DDC, ASTN2, PILRB, SLC25A16, ECI2, TMEM168, MYNN,
PFKFB2, KLHL5, SENP2, LIMK2, AGPAT5, IFT80, ATG3, WDR53, RNF44, BMS1, RCN1, DHRS7, FILIP1L, SNN, GALNT12, ATRX, KAT2B, WDR5B, MAMDC4, HHAT, REPS2, POLR3GL, IQCN, DDX5, ACSM3,
YEATS2, MRPL3, TPMT, SLC12A2, NCBP2, LRRC23, NPHP1, CNBP, SLC25A27, GNAI1, MDM4, EPHB3, DQX1, PLEKHA6, DLG1, TPM1, AGT, DCAF6, IGFBP2, GCNT2, TATDN3, SIRT5, ABCC5, ARAP3, SLC2A6,
SIDT2, ST6GAL1, ICE2, CBLB, MAGEF1, MICAL2, DYNC2LI1, ARSL, ARRDC4, RSPH1, PKIB, ALG11, CAPN9, MCEE, HEPH, ZNF219, MIX23, IL1RAP, DIP2C, AKR1C1, CAPN10, IGF2BP2, STEAP3, PIGZ, NUCB2,
KRCC1, AGR3, MBTPS2, SLC27A1, BTG2, ABCC2, GIGYF1, SKIL, STX1A, KBTBD11, IFT27, D2HGDH, MUC13, DGKD, SEZ6L2, LYST, GSTT2, ZDHHC6, KIF13A, DNAH2, CLK1, OTULINL, AKR1B10, CTSV, NEK2,
NIT2, THOC2, SLK, RNF130, DZIP3, SLC5A1, SLC49A4, TMEM98, DPEP1, ASPHD1, ASIC1, AQP7, G0S2, GFM1, L3MBTL1, ADGRL1, IFT54, LSS, MFN1, PBX4, ADAMTS6, PON2, RANBP1, FCGBP, TXN,
FABP6, FNBP1, UBA5, HSPBAP1, THRA, TMC5, LRP5L, SEC31B, CEP126, TBXAS1, PIGX, EPHB2, ZBTB20, TMEM141, BTNL2, CELSR2, DDR1, FGFR3, B4GALT4, TNNT1, SAT2, AFF1, TEP1, PSORS1C1, SDR16C5,
SMC3, NDUFB5, KHK, IDI1, TACC2, SORBS3, CCDC88B, KCNQ1, BCOR, ANKAR, MYEF2, OAT, REEP6, SH3PXD2A, ENPP5, GOLGA8B, HSD17B7, MTARC1, CEMIP2, PROS1, ZNF532, AKR1B1, PALD1, FZD2, ZHX1,
TCTN1, COL27A1, NOLC1, TNRC6B, POU2AF1, PDZK1, SELENBP1, LAMB2, AADAC, CYP2B6, CA2, ATP8B2, SH3PXD2B, ECT2, RAB27A, NHERF4, EIF2S3, KLF13, MAP3K13, NPDC1, MPP3, MRPS26, MDC1, SACK1E, FGFR2,
SNTA1, AGPAT4, ZBTB4, ZNF700, BAIAP2L2, TTLL3, HGD, TRAF5, ARHGEF9, GSN, PTPRM, ZC4H2, TP53I11, NTSR1, BMF, GPRASP1, KDM5B, ECHDC2, PGAP1, SLC35A1, ADRA2A, SLC26A11, CD99, MUC1, CTSE,
EPAS1, ARL4A, KCNN4, FHIP2B, GSTA4, MPC2, CABLES2, XIST, KCTD12, NPR2, SOX12, NCS1, MMP28, RAB26, TNFRSF11A, CAPN13, JAG1, SLC24A1, TSPAN8, CDRT4, SPTBN1, PNPLA7, BCCIP, GTF2E1, OSGEPL1,
GJC2, RPL22L1, TFCP2L1, ABCC3, SNAPC5, ABCC8, CDV3, CEMIP, UAP1L1, SYT13, EGFL7, CLDND1, STXBP4, FAM89A, LTB, SQLE, TNFRSF6B, ADAMTSL5, RNF135, DAND5, NMD3, IQSEC1, ENAH, MYO10, IL13RA1,
ELFN2, CUTC, CENPF, P3H2, SHTN1, SLC3A1, PDCD4, ERICH1, ZNF197, OGA, SULT1A2, MKI67, HMBOX1, TOMM70, USP13, AGAP4, SH2B3, RSRC1, TXNIP, MFSD1, ZNF830, POLQ, ATG16L2, TIA1, TWNK,
CNTNAP2, LAMB1, IQCB1, SORBS2, RIOX2, TOPBP1, SNX25, PLXNA2, CXCR4, CEP63, NOXA1, MAOA, NPHP3, PNN, PIK3R4, TOX3, UMPS, FAM117A, NUCLEOLIN, NOTCH1, RPAIN, ITSN2, ATE1, LONRF2, MEX3B,
TACC1, HR, MBIP, MYLK, PRIMPOL, CKB, GBP2, CRYGS, QTRT2, HNRNPU, EPB41L2, PPRC1, HIVEP3, BLVRA, OPA1, ACADSB, HNRNPA3, AQP6, RBM41, PCSK4, TMEM14A, GGT6, REG4, ZNF462, HOXB5,
EIF4A2, TERT, KIDINS220, MST1, BCL2L14, TMCC1, RPL35A, MUC5AC, FXR1, SMC1A, IL10RA, NUAK1, ANKRD23, SENP7, DNAJC19, SRRM2, TSC22D2, CCDC78, ULK1, DLX4, SLTM, RABL3, LIPT1, ITPR3, FDFT1,
ABCC6P2, GSDMB, SOD3, FOXP1, MECOM, USP54, PPP2R5C, ANKS4B, TRERF1, CA5B, EEF1A2, SRCIN1, KLHL7, POLR2H, YPEL1, DEPTOR, MEGF6, OBSCN, TARS3, DBN1, ATXN1, HAS3, GOLGB1, ZNF91, PDE4A,
DSP, NOSTRIN, ZNF177, DUSP8, IL11RA, CRYM, CYP1B1, GPC4, GAMT, MLXIP, PLAAT3, HPS1, AHSA2P, AKAP7, PROM2, TNNI3, AMT, PLCB4, HK2, FMNL2, MRPL43, NLRP3, ZNF514, PALM, NRBP2,
CCDC50, FMOD, HEATR5B, BICRAL, PLXND1, ADAT2, EPOR, PIK3CA, PHC3, NEO1, JAG2, TAS2R14, LIMS2, KLHL24, FBXO25, ADA, POGLUT1, CLU, ANG, GCKR, MLXIPL, WDR11, PDGFA, DST, NEK3,
CUL9, UNC5CL, LPGAT1, MYO15B, PAPSS2, CCDC14, CCNL1, ZXDC, SPEF2, ACAT1, SLC26A9, PCDHGA8, ZNF148, UPF2, SLC23A3, FOS, PCNX2, CPOX, TMEM38A, ANKRD20A2P, RTN4R, ARID4B, SDCCAG8, BPHL, SLC12A8,
KLK1, CDC42BPB, CEP170, IFT172, EFNA1, DNAJB11, IDH1, LRRC27, PRODH, ZNF493, RAB32, DAPK2, SEC22A, WDR91, LGALS2, PGPEP1, ATP7B, PAQR8, GALNT6, NUDT1, COL18A1, SIM2, EVL, PPP1R1B, GPC2,
HKDC1, ITGA7, GAL3ST1, NR0B2, ABCA2, ZNF618, BTBD7, RNASE4, PCDHGA2, PALLD, RFC4, ARSD, KLF2, KIFC2, PRKCA, USP9X, PRRT2, CDH3, PTGER4, RCOR3, PHF20L1, FAM43A, TNFRSF11B, MIA3, MTARC2,
FOLR1, SEC62, LIPH, NUPR1, SLCO3A1, ROBO3, BAMBI, BCAS1, LARGE2, AHCTF1, KAT6B, F5, FSCN1, SEMA4G, AHNAK2, EDA, PARD3B, NEIL1, MLF1, DNAJC13, CCDC191, PIK3C2B, TRAM2, ZFHX3, RYK,
BPTF, HSD17B2, KIF13B, ADAM28, FOXA2, KREMEN2, GMNN, GRAMD4, HPS3, ANKRA2, ABLIM1, MELTF, NUDT13, ZNF639, BBS5

Study: PMID:20460542
Link: http://genesigdb.org/genesigdb/signaturedetail.jsp?signatureId=20460542-SuppTable1
